GO0030511 positive regulation of transforming growth factor beta receptor signaling pathway
Homo sapiens, miEAA, miRWalk GO mature

microRNAs (58):
hsa-let-7a-5p, hsa-let-7b-5p, hsa-let-7d-5p, hsa-miR-1-3p, hsa-miR-101-3p, hsa-miR-103a-3p, hsa-miR-122-5p, hsa-miR-124-3p, hsa-miR-130a-3p, hsa-miR-130b-3p, hsa-miR-132-3p, hsa-miR-145-5p, hsa-miR-146a-5p, hsa-miR-149-5p, hsa-miR-155-5p, hsa-miR-16-5p, hsa-miR-17-5p, hsa-miR-181a-5p, hsa-miR-182-5p, hsa-miR-183-5p, hsa-miR-186-5p, hsa-miR-18a-3p, hsa-miR-18a-5p, hsa-miR-193b-3p, hsa-miR-199a-5p,
hsa-miR-19a-3p, hsa-miR-19b-3p, hsa-miR-20a-5p, hsa-miR-21-5p, hsa-miR-221-3p, hsa-miR-222-3p, hsa-miR-224-5p, hsa-miR-24-3p, hsa-miR-25-3p, hsa-miR-26a-5p, hsa-miR-26b-5p, hsa-miR-27a-3p, hsa-miR-296-3p, hsa-miR-301a-3p, hsa-miR-30a-3p, hsa-miR-30a-5p, hsa-miR-320a-3p, hsa-miR-320c, hsa-miR-335-5p, hsa-miR-374b-5p, hsa-miR-375-3p, hsa-miR-423-5p, hsa-miR-454-3p, hsa-miR-483-3p, hsa-miR-484,
hsa-miR-590-3p, hsa-miR-615-3p, hsa-miR-760, hsa-miR-769-3p, hsa-miR-92a-3p, hsa-miR-92b-3p, hsa-miR-93-5p, hsa-miR-98-5p
